Organism: Rattus norvegicus
Source: PathWhiz, Enrichment Map gene sets
Note: members projected from human orthologs

Genes (27):
- Adra1a (adrenoceptor alpha 1A)
- Atp1a1 (ATPase Na+/K+ transporting subunit alpha 1)
- Atp1a2 (ATPase Na+/K+ transporting subunit alpha 2)
- Atp1a3 (ATPase Na+/K+ transporting subunit alpha 3)
- Atp1a4 (ATPase Na+/K+ transporting subunit alpha 4)
- Atp1b1 (ATPase Na+/K+ transporting subunit beta 1)
- Atp1b2 (ATPase Na+/K+ transporting subunit beta 2)
- Atp1b3 (ATPase Na+/K+ transporting subunit beta 3)
- Cacna1a (calcium voltage-gated channel subunit alpha1 A)
- Cacna2d2 (calcium voltage-gated channel auxiliary subunit alpha2delta 2)
- Cacnb1 (calcium voltage-gated channel auxiliary subunit beta 1)
- Chrna4 (cholinergic receptor nicotinic alpha 4 subunit)
- Chrnb2 (cholinergic receptor nicotinic beta 2 subunit)
- Drd1 (dopamine receptor D1)
- Fxyd2 (FXYD domain-containing ion transport regulator 2)
- Grin1 (glutamate ionotropic receptor NMDA type subunit 1)
- Grin2a (glutamate ionotropic receptor NMDA type subunit 2A)
- Htr1a (5-hydroxytryptamine receptor 1A)
- Kcnd2 (potassium voltage-gated channel subfamily D member 2)
- Oprm1 (opioid receptor, mu 1)
- Pcsk2 (proprotein convertase subtilisin/kexin type 2)
- Pomc (proopiomelanocortin)
- Scn10a (sodium voltage-gated channel alpha subunit 10)
- Scn1b (sodium voltage-gated channel beta subunit 1)
- Slc6a2 (solute carrier family 6 member 2)
- Slc6a3 (solute carrier family 6 member 3)
- Slc6a4 (solute carrier family 6 member 4)

Pathway: Sufentanil Action Pathway
Identifier: PW000423
